Organism: Mus musculus (genes given as human orthologs)
Source: Harmonizome dataset MPO Gene-Phenotype Associations
Set type: phenotype
Association: gene-phenotype associations from phenotyping studies of knockout mice
Measurement: association by various assays depending on phenotype

Genes (31):
- UTP14C (UTP14C small subunit processome component)
- VDR (vitamin D receptor)
- CNR1 (cannabinoid receptor 1)
- SIX5 (SIX homeobox 5)
- PLK4 (polo like kinase 4)
- PSEN1 (presenilin 1)
- FOXO3 (forkhead box O3)
- GDF9 (growth differentiation factor 9)
- XPA (XPA, DNA damage recognition and repair factor)
- ADRM1 (ADRM1 26S proteasome ubiquitin receptor)
- NUPR1 (nuclear protein 1, transcriptional regulator)
- CHST8 (carbohydrate sulfotransferase 8)
- PTGS2 (prostaglandin-endoperoxide synthase 2)
- GPR3 (G protein-coupled receptor 3)
- PTDSS2 (phosphatidylserine synthase 2)
- FANCL (FA complementation group L)
- ESR1 (estrogen receptor 1)
- AR (androgen receptor)
- FSHR (follicle stimulating hormone receptor)
- INHBA (inhibin subunit beta A)
- NPC1 (NPC intracellular cholesterol transporter 1)
- INHBB (inhibin subunit beta B)
- CYP19A1 (cytochrome P450 family 19 subfamily A member 1)
- LHX9 (LIM homeobox 9)
- TAF4B (TATA-box binding protein associated factor 4b)
- CDKN2D (cyclin dependent kinase inhibitor 2D)
- BCL2L2 (BCL2 like 2)
- PCYT1B (phosphate cytidylyltransferase 1B, choline)
- LHCGR (luteinizing hormone/choriogonadotropin receptor)
- AFP (alpha fetoprotein)
- INHA (inhibin subunit alpha)

Set: increased follicle stimulating hormone level
greater than expected concentration of the hormone that, in females, stimulates the graafian follicles of the ovary and assists in follicular maturation and the secretion of estradiol; in the male it stimulates the epithelium of the seminiferous tubules and is partly responsible for spermatogenesis (Mammalian Phenotype Ontology, MP_0005131)
Link: http://www.informatics.jax.org/searches/Phat.cgi?id=MP:0005131
